# recurrent mycobacterial infections

Organism: Homo sapiens
Source: Harmonizome dataset GWASdb SNP-Phenotype Associations
Set type: phenotype
Association: gene-phenotype associations by manual GWAS curation
Measurement: genetic association by data aggregation from genome-wide association and other genetic association studies

Increased susceptibility to mycobacterial infections, as manifested by recurrent episodes of mycobacterial infection. (Human Phenotype Ontology, HP_0011274)

Genes (72):
SLC14A2, DYNC2H1, C2CD2, IL2RB, STXBP5, CDH13, DCUN1D5, PARD3B, DSCAM, ZFPM2, NAA60, DUSP14, ZNF229, VWA8, MYO1D, CHN1, AHCYL2, SPON1, FHIT, CD226, GFOD1, AKNAD1, ACBD6, DNAH11, ST6GALNAC3,
BCL2L11, PTPRD, XYLT1, NCKAP5, UBXN11, ANO2, SAMD4A, UBASH3B, KCNAB1, GABRB1, PLS1, RBL2, SGIP1, COL12A1, SDK1, AKR1C3, ARAP2, NACC2, UBA6, ERBB4, KLF12, NPAS3, LEKR1, CSMD1, REPS2,
VSTM2A, SGMS1, SOX6, TMEM51, ZNF318, C17orf78, IGSF21, MAGI1, LRP1B, GEMIN7, SCD5, MRRF, SLIT3, GALNT13, DNAH8, BMAL1, CCDC148, LHFPL6, LRP2, RANBP3L, ERP44, RBFOX1

Link: http://jjwanglab.org/gwasdb/gwasdb2/gwasdb2/go_trait/HP:0011274
